Organism: Homo sapiens
Source: ChEA3 tissue library, hematopoietic
Content: genes co-expressed with the factor in samples of this tissue

Co-expressed genes (300):
TRAJ35, RP11-1217F2.19, RP4-603I14.3, ZBTB40, ANKRD12, PRMT9, TBC1D4, RP11-195F19.5, RP11-678B3.1, GPATCH11, ERMN, LA16C-360H6.2, SLC4A1APP1, OR6P1, EHBP1, DHODH, RP11-6B6.3, TTC39C, REEP5, CD2, GALNT10, CCDC196, LINGO4, TRIM69, CEMIP2,
TRAV35, LARGE2, FADD, PGM5, CTD-2583A14.10, DNASE2B, RPL7L1P8, AC079395.1, WDR7, NSUN3, PBDC1, UBXN4, RP11-402J7.2, RP4-791K14.2, FRG1BP, VPS54, RP11-347H15.2, ERBIN, MTCO3P10, KCTD7, RP11-16E23.4, TOB1, KPNA1, TNKS, GARRE1,
ZSCAN5DP, ATXN7L1, CD3D, AC018512.1, CABP4, RP11-119H12.1, LDHBP1, CFAP20DC, SSX13P, RP11-1217F2.22, EIF2A, PYHIN1, RP11-693N9.2, UGT1A10, RP4-669P10.19, NOL9, VRTN, CD200R1, ACBD6, RNF180, PCBD1, CSGALNACT1, RAB39A, PNPLA1, TRPC1,
RP4-590F24.1, ARFRP1, GPR155, DNAJB14, ZNF578, SUN1, CXorf65, ICAM2, RP11-812I20.2, PCDH15, AC144530.1, STAT4, CTC-454I21.3, PTGR3, SBF2, SMIM11B, YWHAQP6, BRD8, DNAJC7, SLAMF1, AC068533.7, KLHL20, TNNT2, RP11-526A4.1, RPL35AP15,
IL27RA, LRRD1, RP5-854E16.2, FOXN3, CRYBG1, ATM, SFRP4, KIFBP, GPR4, RPL23AP48, MKRN3, ZNF552, STYX, RP11-324H7.1, SLC30A2, ADAM29, RPS12P2, SAA2, BCL11A, GTPBP8, MTSS1, PLEKHA1, ZNF493, RP11-367J7.4, SMIM23,
ASPG, LPAR3, RP1-34L19.1, TFAP4, RP11-6C10.1, CERS4, SAMD7, SLA2, UTRN, IGSF1, LRCH3, CD53, TMPRSS4, SPPL3, CD8B, CFL1P1, FOXD2, RPS12P24, ADAM19, RPS12P5, RP11-347C12.3, DLGAP1, IMMP2L, RP11-2I17.1, GCKR,
TAS2R42, CCDC167, EMBP1, ATF7IP2, ADH4, ATP6V0D2, SLIRP-OT1, RP1-179N16.3, FAM184A, TP53AIP1, MAMLD1, ADAM1B, INHBE, TC2N, RP11-579O24.1, STMND1, RP11-345P4.6, PHF6, AK9, RBM6, AC010518.2, PIDD1, PLEKHH3, DCHS1, RP11-479I16.2,
CFAP276, HNRNPDP2, LCOR, ZBP1, ZNG1C, PTGER3, KB-1980E6.2, FAM110D, APBA2, UBXN7, HOGA1, AF131216.1, POC5, ALG13, KIAA0825, GUSBP2, PAM16, IGSF9, ADGRD1, CD96, RABEP2, PYROXD1, DMBT1L1, KIRREL3, DCAF13P3,
SPANXN1, CDC37L1, ARX, ZNF506, CTD-2651B20.5, RAB9AP1, RAB9AP3, STRN, IL32, GPR26, TBC1D20, RPL21P108, ZNF365, NELL1, NANOGP3, CTD-2369P2.10, SPANXD, HNRNPA3P15, CCR4, SPANXA1, SPANXA2, KLHL36, GFRAL, SLC35E2A, APOC4,
SEMA4F, RP11-386I23.1, CDR2, VPS13C, PCCA, RP11-686D22.6, SLC35F1, DNAJB13, SEC14L3, TTLL9, KANSL1L, SNX24, GOLT1B, DET1, ZNF814, MRPL57, WFDC11, AHCYL2, TECTA, RASGEF1A, ZC3HAV1, TOPBP1, MAP3K10, PRICKLE3, RP3-435K13.1,
L3HYPDH, FTLP6, BCORP1, MLH3, SMN2, ZNF395, SPANXB1, CDC42SE2, RPLP1P6, C10orf67, XKRYP7, PBRM1, SNX8, WDR59, FAM151B, ASIC4, HTR7, ZNF816, AMD1P4, TBC1D32, ZNF684, PACS1, CCDC7, TXNL4A, RSKR,
FAM9C, HCG4P7, CRIPTO3, VENTX, SCHIP1, C1orf56, RP11-266K4.1, CTSK, ISYNA1, ODAPH, RP11-1023L17.1, AFAP1, CTD-2547L16.3, CDON, NFATC3, SNAPC3, SETD1A, COX4I1P1, AC092933.4, ZNF444, KCNE1, ZNF724, RP11-526K21.2, NOTO, ZNF843

Transcription factor: ZNF266 (zinc finger protein 266)
